Organism: Candida tropicalis MYA-3404
Source: Gene Ontology annotations
Aspect: biological process
Evidence codes: IEA electronic annotation

Genes annotated directly: acts upstream of or within, IEA (5):
- ADE5,7 (bifunctional aminoimidazole ribotide synthase/glycinamide ribotide synthase)
- ADE1 (phosphoribosylaminoimidazolesuccinocarboxamide synthase)
- ADE6 (phosphoribosylformylglycinamidine synthase)
- ADE8 (phosphoribosylglycinamide formyltransferase)
- ADE2 (phosphoribosylaminoimidazole carboxylase)

GO term: 'de novo' IMP biosynthetic process
The chemical reactions and pathways resulting in the formation of IMP, inosine monophosphate, by the stepwise assembly of a purine ring on ribose 5-phosphate.
Identifier: GO:0006189
Synonyms: 'de novo' IMP anabolism; 'de novo' IMP biosynthesis; 'de novo' IMP formation; 'de novo' IMP synthesis
Parent terms: is a IMP biosynthetic process
